SIM1
Homo sapiens, Harmonizome dataset Pathway Commons Protein-Protein Interactions

single-minded family bHLH transcription factor 1. SIM1 and SIM2 genes are Drosophila single-minded (sim) gene homologs. SIM1 transcript was detected only in fetal kidney out of various adult and fetal tissues tested. Since the sim gene plays an important role in Drosophila development and has peak levels of expression during the period of neurogenesis,it was proposed that the human SIM gene is a candidate for involvement in certain dysmorphic features (particularly the facial and skull characteristics), abnormalities of brain development, and/or mental retardation of Down syndrome. [provided by RefSeq, Jul 2008] (NCBI Entrez Gene Database, 6492)

Link: http://www.ncbi.nlm.nih.gov/gene/6492
Set type: interacting protein
Association: protein-protein associations from low-throughput or high-throughput protein-protein interaction data
Measurement: association by data aggregation

Genes (2):
- HSP90AA1 (heat shock protein 90 alpha family class A member 1)
- ARNT (aryl hydrocarbon receptor nuclear translocator)
